Organism: Candida dubliniensis CD36
Source: Gene Ontology annotations
Aspect: cellular component
Evidence codes: IEA electronic annotation

Genes annotated directly (2):
- EST3 (telomerase subunit): located in, IEA
- IPL1 (aurora kinase): located in, IEA

Further genes annotated to more specific terms (27):
- DDC1 (Ddc1p)
- POL3 (DNA-directed DNA polymerase delta)
- POL2 (DNA polymerase epsilon catalytic subunit)
- DNA2 (bifunctional ATP-dependent DNA helicase/ssDNA endodeoxyribonuclease)
- MCM2 (MCM DNA helicase complex subunit)
- MEC3 (Mec3p)
- PDS5 (Pds5p)
- MEC1 (protein kinase)
- HST2 (histone deacetylase)
- PIF1 (DNA helicase)
- MRE11 (MRX complex nuclease subunit)
- TEN1 (Ten1p)
- HST1 (histone deacetylase)
- TBF1 (Tbf1p)
- CAS1 (ATP-dependent DNA helicase)
- HDA1 (histone deacetylase)
- POL1 (DNA-directed DNA polymerase alpha catalytic subunit)
- HST3 (NAD-dependent histone deacetylase)
- SMX4 (U4/U6-U5 snRNP complex subunit)
- YKU80 (ATP-dependent DNA helicase)
- HTA1 (Hta1p)
- CD36_65610 (uncharacterized protein)
- HHT21 (Hht21p)
- HHT2 (histone)
- RFA1 (replication factor A subunit protein)
- ESC4 (Esc4p)
- MCD1 (kleisin alpha)

GO term: chromosome, telomeric region
The end of a linear chromosome, required for the integrity and maintenance of the end. A chromosome telomere usually includes a region of telomerase-encoded repeats the length of which rarely exceeds 20 bp each and that permits the formation of a telomeric loop (T-loop). The telomeric repeat region is usually preceded by a sub-telomeric region that is gene-poor but rich in repetitive elements. Some telomeres only consist of the latter part (for eg. D. melanogaster telomeres).
Identifier: GO:0000781
Parent terms: is a chromosomal region
Child terms with annotated genes: chromosome, subtelomeric region (11); chromosome, telomeric repeat region (17)
